CYP1B1 (Homo sapiens): relations recorded in curated interaction databases

CYP1B1 interacts with AHR (BioGRID) [PMID 26944194]; ARNT (BioGRID) [PMID 26944194]; CNPY3 (BioGRID) [PMID 36966971]; EP300 (BioGRID) [PMID 26944194]; ESR1 (IntAct/BioGRID) [PMID 31527615]; ESR2 (BioGRID) [PMID 29509190]; H3C1 (BioGRID) [PMID 26944194]; H3C10 (BioGRID) [PMID 26944194]; H3C11 (BioGRID) [PMID 26944194]; H3C12 (BioGRID) [PMID 26944194]; H3C2 (BioGRID) [PMID 26944194]; H3C3 (BioGRID) [PMID 26944194]; H3C4 (BioGRID) [PMID 26944194]; H3C6 (BioGRID) [PMID 26944194]; H3C7 (BioGRID) [PMID 26944194]; H3C8 (BioGRID) [PMID 26944194]; HNF4A (BIND) [PMID 14988562]; HSPB2 (IntAct/BioGRID) [PMID 26465331]; PGRMC1 (IntAct/BioGRID) [PMID 30833792]; RAC1 (BioGRID) [PMID 31871319]; RAC2 (BioGRID) [PMID 31871319]; RIGI (BioGRID) [PMID 32513696]; SAE1 (IntAct/BioGRID) [PMID 17353931]; TEK (IntAct) [PMID 28620713]; TGOLN2 (BioGRID) [PMID 35696571].